# succinate-CoA ligase complex

Organism: Canis lupus familiaris
Source: Gene Ontology annotations
Aspect: cellular component
Evidence codes: IBA biological aspect of ancestor; IEA electronic annotation

A heterodimeric enzyme complex, usually composed of an alpha and beta chain. Functions in the TCA cycle, hydrolyzing succinyl-CoA into succinate and CoA, thereby forming ATP or GTP.

Genes annotated directly (2):
- SUCLG2 (succinate-CoA ligase GDP-forming subunit beta): part of, IBA; IEA
- SUCLA2 (succinate-CoA ligase ADP-forming subunit beta): part of, IBA; IEA

Further genes annotated to more specific terms (1):
SUCLG1

Identifier: GO:0042709
Parent terms: is a tricarboxylic acid cycle heteromeric enzyme complex
Child terms with annotated genes: succinate-CoA ligase complex (ADP-forming) (1); succinate-CoA ligase complex (GDP-forming) (2)
